Organism: Homo sapiens
Source: Enrichr library PFOCR Pathways 2023
Set type: genes read from a pathway figure of a published paper
Resource: https://pfocr.wikipathways.org/

Genes (10):
- PGR (progesterone receptor)
- TFF1 (trefoil factor 1)
- CTSD (cathepsin D)
- TGFA (transforming growth factor alpha)
- NR1I3 (nuclear receptor subfamily 1 group I member 3)
- KRT19 (keratin 19)
- CA1 (carbonic anhydrase 1)
- GRB2 (growth factor receptor bound protein 2)
- EBAG9 (estrogen receptor binding site associated antigen 9)
- SRC (SRC proto-oncogene, non-receptor tyrosine kinase)

Gene list: PMC8023278 F10
Study: PMC8023278
